# ANKRD52

Organism: Homo sapiens
Source: miEAA, NPInter mature

microRNAs (126):
hsa-miR-101-3p, hsa-miR-103a-2-5p, hsa-miR-106a-3p, hsa-miR-106b-3p, hsa-miR-107, hsa-miR-1184, hsa-miR-1271-5p, hsa-miR-1279, hsa-miR-129-1-3p, hsa-miR-129-2-3p, hsa-miR-1297, hsa-miR-1304-5p, hsa-miR-130a-3p, hsa-miR-130b-3p, hsa-miR-133a-3p, hsa-miR-133b, hsa-miR-137-3p, hsa-miR-140-3p, hsa-miR-144-3p, hsa-miR-148a-3p, hsa-miR-148b-3p, hsa-miR-149-3p, hsa-miR-152-3p, hsa-miR-153-3p, hsa-miR-17-3p,
hsa-miR-182-3p, hsa-miR-18b-3p, hsa-miR-1913, hsa-miR-1972, hsa-miR-199a-3p, hsa-miR-199b-3p, hsa-miR-19a-3p, hsa-miR-19b-1-5p, hsa-miR-19b-2-5p, hsa-miR-202-3p, hsa-miR-203a-3p, hsa-miR-20a-3p, hsa-miR-20b-3p, hsa-miR-2115-3p, hsa-miR-216a-3p, hsa-miR-218-1-3p, hsa-miR-219a-1-3p, hsa-miR-23a-3p, hsa-miR-23b-3p, hsa-miR-23c, hsa-miR-26a-2-3p, hsa-miR-26b-3p, hsa-miR-27b-3p, hsa-miR-29a-3p, hsa-miR-29b-2-5p,
hsa-miR-29c-3p, hsa-miR-301a-3p, hsa-miR-301b-3p, hsa-miR-302f, hsa-miR-30c-1-3p, hsa-miR-30c-2-3p, hsa-miR-31-3p, hsa-miR-3121-3p, hsa-miR-3122, hsa-miR-3129-5p, hsa-miR-3132, hsa-miR-3163, hsa-miR-3184-5p, hsa-miR-320a-3p, hsa-miR-320b, hsa-miR-320c, hsa-miR-320d, hsa-miR-324-3p, hsa-miR-326, hsa-miR-329-3p, hsa-miR-330-3p, hsa-miR-331-3p, hsa-miR-339-3p, hsa-miR-339-5p, hsa-miR-33a-3p,
hsa-miR-346, hsa-miR-34a-3p, hsa-miR-34c-3p, hsa-miR-362-3p, hsa-miR-3666, hsa-miR-370-3p, hsa-miR-377-3p, hsa-miR-378a-3p, hsa-miR-378b, hsa-miR-378c, hsa-miR-378d, hsa-miR-378e, hsa-miR-378f, hsa-miR-378h, hsa-miR-378i, hsa-miR-379-3p, hsa-miR-409-3p, hsa-miR-422a, hsa-miR-423-3p, hsa-miR-4261, hsa-miR-4295, hsa-miR-4429, hsa-miR-4465, hsa-miR-448, hsa-miR-449a,
hsa-miR-449b-3p, hsa-miR-454-3p, hsa-miR-4782-3p, hsa-miR-485-3p, hsa-miR-519d-3p, hsa-miR-526b-3p, hsa-miR-532-3p, hsa-miR-548x-3p, hsa-miR-555, hsa-miR-574-3p, hsa-miR-582-3p, hsa-miR-608, hsa-miR-612, hsa-miR-665, hsa-miR-671-3p, hsa-miR-6766-3p, hsa-miR-6884-5p, hsa-miR-744-3p, hsa-miR-760, hsa-miR-766-3p, hsa-miR-877-3p, hsa-miR-889-3p, hsa-miR-9-3p, hsa-miR-93-3p, hsa-miR-940,
hsa-miR-96-3p
